Gene list: Hypertrophic Cardiomyopathy
Species: Homo sapiens
Database: Enrichr library GeDiPNet 2023
Set type: genes associated with a disease
Resource: http://gedipnet.bicnirrh.res.in/

Genes (272):
TCAP PMM2 PET100 COX8A PALB2 FXN MRAP COQ2 NDUFA11 LMNA TMPO VPS13A KCNJ8 TTN MYL3 MYBPC3 CEP85L MT-TL1 NDUFB10 LAMP2 NDUFAF6 PLN MYL4 CAV1 SLC30A10
FANCF MT-ND3 MT-CO2 COA5 HCCS NRAS RNASEH2B NAGA ADAR BSCL2 MAP2K1 HLA-B TMEM126B VCL TBL2 RFWD3 TMEM43 TREX1 ELN XRCC2 MT-CO1 NDUFV2 MT-TW FANCC FHL1
MT-TV FANCE DSG2 MYL2 MYH6 MYLK2 SURF1 FANCI MT-TS1 TMEM70 GLB1 SDHB BRCA2 MTFMT NDUFA2 IL12B NDUFA1 MYC MLX HEY2 OBSCN SDHAF1 COX14 MT-CO3 NEK8
MT-ND1 TPI1 SLX4 MYOM1 SCO2 CASR ACAD9 MT-TF PPP1CB MT-TN TNNT2 RNASEH2A COA8 TGFB1 SARDH EMD NDUFS3 BRCA1 RPL36A-HNRNPH2 MYOZ2 PRKAG2 IDH2 RAD51 NDUFAF2 TIMMDC1
PDHA1 SDHD NDUFA10 VPS33A FANCB TBCA FAH ELAC2 RFC2 MC2R ACTA1 RNASEH2C UBE2T MRPS14 SLC25A3 TTPA CALR3 COA6 CPT1A ATPAF2 MT-ND4 BCS1L PTPN11 KRAS MAP2K2
CASQ2 ERCC4 ATAD3A NDUFS2 SLC22A5 TNNC2 IFIH1 BAZ1B LIPT1 COX6B1 TXNRD2 SDHA NDUFS8 MT-TQ BOLA3 MRPL3 MYH7 MLYCD RAD51C ATP6V1A RYR2 NDUFS7 TNNC1 NUBPL COG7
SCO1 HRAS NDUFA9 HSD17B10 MYPN NDUFB3 TAPT1 ALPK3 SYNE1 TNNI3 MT-ATP6 MYL7 SHOC2 GNPTAB NDUFB9 MT-TS2 NDUFA13 PMPCA NDUFAF4 SOS1 MIPEP KLF10 NDUFS1 ATP5F1E FTO
NDUFAF1 CRYAB PDLIM3 MT-ND2 ABCC9 GTF2I INS OPA1 DSP FANCM SLC2A10 MRPS22 ACTN2 MT-TH FANCG PPARG FOXRED1 RAF1 POMC SLC25A4 HSPD1 TRIM63 AGPAT2 MTO1 MAD2L2
SUFU FANCA NDUFA12 MT-TK RGS3 NDUFA6 COX15 NDUFS6 GTF2IRD1 KAT8 SAMHD1 HSPB1 ACADVL ACADL FANCL WWTR1 KCNQ1 NDUFAF3 ACTC1 BAG3 CACNA1C CLIP2 GAA AARS2 FOS
TPM1 SLC9A1 ALG1 SYNE2 RASSF1 NF1 MT-ND5 FANCD2 TACO1 MT-TE NME1 CACNB2 HADHA ANKRD1 COX10 AGK SLC19A3 GATA4 TP53 COX7B NNT NDUFB8 ECHS1 LIMK1 FHOD3
FASTKD2 STAR BRIP1 CAVIN1 NDUFV1 GPR101 NDUFS4 HADH MT-ND6 FASN DLD GLA NDUFAF5 NCF1 RIT1 LIAS COXFA4 COX20 AIP NDUFB11 BRAF MRPL44
